Organism: Homo sapiens
Source: Harmonizome
Protein domains predicted for gene products based on sequence similarity to known domain signatures

NEUROD1, NEUROD2, NEUROD4, NEUROD6 (Transcription factor, basic helix-loop-helix, NeuroD)
TH (Tyrosine 3-monooxygenase)
PLCZ1 (1-phosphatidylinositol 4,5-bisphosphate phosphodiesterase zeta-1)
IRAK4 (Interleukin-1 receptor-associated kinase 4)
CACNA1H (Voltage-dependent calcium channel, T-type, alpha-1H subunit)
DEK, SSH1, SSH2, SSH3 (DEK, C-terminal)
ASS1 (Argininosuccinate synthase)
MED4 (Mediator complex, subunit Med4)
MYCBP2 (E3 ubiquitin-protein ligase Highwire/Pam/Rpm-1)
COPS6, EIF3F, PSMD14, PSMD7 (Rpn11/EIF3F C-terminal domain)
SKIC2, MTREX (DSH, C-terminal)
HMGA1, HMGA2 (High mobility group, HMG-I/HMG-Y)
AHR, NPAS1, NPAS3, NPAS4, SIM1, SIM2 (PAS fold-3)
ERO1A, ERO1B (Endoplasmic reticulum oxidoreductin 1)
MLH3 (DNA mismatch repair protein Mlh3)
FOXA1, FOXA2, FOXA3 (Fork-head N-terminal)
TOP2A, TOP2B (DNA topoisomerase, type IIA, subunit B, domain 2)
NTRK3 (Tyrosine-protein kinase, neurotrophic receptor, type 3)
CDC26 (Anaphase-promoting complex, subunit CDC26)
TRPM6 (Transient receptor potential cation channel subfamily M member 6)
MIOX (Inositol oxygenase)
TRMT13 (Zinc finger, CCCH-type, TRM13)
VARS1, VARS2 (Valine-tRNA ligase)
MYC, MYCL, MYCN (Transcription regulator Myc)
MOCS2 (Molybdopterin synthase catalytic subunit, eukaryotes)
CYC1 (Cytochrome c1, transmembrane anchor, C-terminal)
ASMTL, ITPA, PRRC1 (Inosine triphosphate pyrophosphatase-like)
APAF1 (Apoptotic protease-activating factor 1)
DCLRE1A, DCLRE1B, DCLRE1C (DNA repair metallo-beta-lactamase)
MED14 (Mediator complex, subunit Med14)

Collection: InterPro Predicted Protein Domain Annotations
